Organism: Drosophila melanogaster
Source: Alliance of Genome Resources disease annotations
Evidence codes: IEA electronic annotation

Associated genes (2):
- bbg (big bang): marker via orthology, IEA based on Il16 (Rno)
- Pvf1 (PDGF- and VEGF-related factor 1): marker via orthology, IEA based on Pdgfb (Rno)

Further genes annotated to more specific terms (33):
- Appl (beta amyloid protein precursor-like)
- CG32271 (uncharacterized protein)
- CG33159 (uncharacterized protein)
- CG7768 (uncharacterized protein)
- Cyp1 (Cyclophilin 1)
- Dsp1 (Dorsal switch protein 1)
- eg (eagle)
- Fit1 (Fermitin 1)
- Fit2 (Fermitin 2)
- flw (flapwing)
- GstT1 (Glutathione S transferase T1)
- GstT2 (Glutathione S transferase T2)
- GstT3 (Glutathione S transferase T3)
- GstT4 (Glutathione S transferase T4)
- Hr96 (Hormone receptor-like in 96)
- mfas (midline fasciclin)
- mys (myospheroid)
- Nep1 (Neprilysin 1)
- Nep2 (Neprilysin 2)
- Nep4 (Neprilysin 4)
- Octbeta2R (Octopamine beta2 receptor)
- Octbeta3R (Octopamine beta3 receptor)
- Rac1 (Rac1)
- Rac2 (Rac2)
- raskol (raskol)
- Sos (Son of sevenless)
- sphe (spheroide)
- spo (spook)
- spok (spookier)
- Sur-8 (Sur-8)
- Tehao (tehao)
- Tl (Toll)
- Toll-9 (Toll-9)

Disease: periodontal disease
A mouth disease that is relating to or affecting the structures surrounding and supporting the teeth.
Identifier: DOID:3388
Synonyms: disease of supporting structures of teeth; parodontoses; parodontosis; periodontal diseases; periodontium disorder; pyorrhea alveolaris
Parent terms: is a mouth disease
Child terms with annotated genes: Kindler syndrome (2); gingival disease (3); periodontitis (28); Periapical Diseases (3)
